Organism: Homo sapiens
Source: DisGeNET, all sources
Class: Disease or Syndrome

Score 0.1 to 0.3 (11):
- NR0B1 (nuclear receptor subfamily 0 group B member 1)
- NR5A1 (nuclear receptor subfamily 5 group A member 1)
- GATA4 (GATA binding protein 4)
- MAP3K1 (mitogen-activated protein kinase kinase kinase 1)
- SOX9 (SRY-box transcription factor 9)
- SRY (sex determining region Y)
- VAMP7 (vesicle associated membrane protein 7)
- WT1 (WT1 transcription factor)
- ZFPM2 (zinc finger protein, FOG family member 2)
- WWOX (WW domain containing oxidoreductase)
- DMRT3 (doublesex and mab-3 related transcription factor 3)

Score below 0.1, mostly text-mined (26):
- HTR3A (5-hydroxytryptamine receptor 3A)
- AKT1 (AKT serine/threonine kinase 1)
- CNR1 (cannabinoid receptor 1)
- DBP (D-box binding PAR bZIP transcription factor)
- DSP (desmoplakin)
- FGF9 (fibroblast growth factor 9)
- GSTM1 (glutathione S-transferase mu 1)
- GSTT1 (glutathione S-transferase theta 1)
- HTR2A (5-hydroxytryptamine receptor 2A)
- HTR4 (5-hydroxytryptamine receptor 4)
- WNK3 (WNK lysine deficient protein kinase 3)
- SLC6A3 (solute carrier family 6 member 3)
- SLC6A4 (solute carrier family 6 member 4)
- UFD1 (ubiquitin recognition factor in ER associated degradation 1)
- VEGFA (vascular endothelial growth factor A)
- NES (nestin)
- SPART (spartin)
- DICER1 (dicer 1, ribonuclease III)
- DISC1 (DISC1 scaffold protein)
- HPGDS (hematopoietic prostaglandin D synthase)
- SLC7A10 (solute carrier family 7 member 10)
- DHX37 (DEAH-box helicase 37)
- OPN4 (opsin 4)
- SLCO6A1 (solute carrier organic anion transporter family member 6A1)
- EGFLAM (EGF like, fibronectin type III and laminin G domains)
- GSTK1 (glutathione S-transferase kappa 1)

Disease: Testicular regression syndrome
UMLS: C0266427
